# pancreatic endocrine carcinoma

Organism: Saccharomyces cerevisiae S288C
Source: Alliance of Genome Resources disease annotations
Evidence codes: IEA electronic annotation

An islet cell tumor that has material basis in epithelial cells.

Associated genes (3):
- VVS1 (Vvs1p): marker via orthology, IEA based on SLC2A2 (Hsa)
- MGT1 (methylated-DNA--protein-cysteine methyltransferase): implicated via orthology, IEA based on MGMT (Hsa)
- VPS73 (putative sugar transporter): marker via orthology, IEA based on SLC2A2 (Hsa)

Identifier: DOID:1798
Synonyms: carcinoma of endocrine pancreas; islet cell carcinoma; islet cell carcinomas; Islet Cell Tumor, Malignant; malignant neoplasm of islets of Langerhans; pancreatic neuroendocrine carcinoma
Parent terms: is a pancreatic cancer; is a islet cell tumor; is a adenocarcinoma
Child terms with annotated genes: gastrinoma (3)
